# sleeping sickness pathway

Organism: Homo sapiens
Source: Rat Genome Database Pathway Ontology annotations
Evidence codes: IEA electronic annotation

Trypanosoma brucei, a protozoan parasite, is the causative agent of sleeping sickness, also known as the African trypanosomiasis, as its vector is the tsetse fly common to sub-Saharan Africa. Several pro-inflammatory cytokines are overactivated. The neurological damage the infection causes is irreversible and the disease is fatal.

Genes annotated directly: IEA from KEGG (35):
PRKCB, LAMA4, SELE, PRKCA, IL12B, IL6, F2RL1, HBD, IFNG, HBA2, TNF, IL18, IL10, IL12A, APOA1, FAS, HPR, HBB, APOL1, IDO1, MYD88, PLCB3, PLCB2, PRKCG, FASLG,
PLCB1, PLCB4, TLR9, IL1B, IDO2, THOP1, GNAQ, ICAM1, HBA1, VCAM1

Identifier: PW:0001049
Synonyms: African sleeping sickness pathway; African trypanosomiasis pathway; Trypanosoma brucei infection pathway
Parent terms: is a trypanosomiasis pathway
